Gene set: menorrhagia
Species: Homo sapiens
Database: Harmonizome dataset GeneRIF Biological Term Annotations
Description: Excessive uterine bleeding during MENSTRUATION. (Experimental Factor Ontology, EFO_0003945)
Set type: biological term
Association: gene-biological term associations from literature-supported statements describing functions of genes
Measurement: association by literature curation

Genes (14):
- ANGPT1 (angiopoietin 1)
- AQP1 (aquaporin 1 (Colton blood group))
- CXCL12 (C-X-C motif chemokine ligand 12)
- FLT1 (fms related receptor tyrosine kinase 1)
- FLT4 (fms related receptor tyrosine kinase 4)
- IGFBP1 (insulin like growth factor binding protein 1)
- KDR (kinase insert domain receptor)
- MMP2 (matrix metallopeptidase 2)
- MMP9 (matrix metallopeptidase 9)
- NOS3 (nitric oxide synthase 3)
- PAEP (progestagen associated endometrial protein)
- TMPRSS6 (transmembrane serine protease 6)
- TNF (tumor necrosis factor)
- VEGFA (vascular endothelial growth factor A)
